Hathewaya limosa: curated Gene Ontology annotations
Source: UniProt-GOA
Evidence codes: ISS sequence or structural similarity

extracellular region (cellular component, GO:0005576)
- c3 (Mono-ADP-ribosyltransferase C3): located in, ISS
